heart hyperplasia
Mus musculus, Mouse Genome Informatics, Mammalian Phenotype annotations of single-gene genotypes

increase in the number of normal cells in normal arrangement in the heart, typically resulting in increased size

Identifier: MP:0000275
Synonyms: hyperplastic heart
Parent terms: is a enlarged heart

Genes whose perturbation gives this phenotype (11):
- 5430431A17Rik (RIKEN cDNA 5430431A17 gene): 5430431A17Rik<em1Doca>/5430431A17Rik<em1Doca> PMID:30177572
- Abl1 (Abl proto-oncogene 1, non-receptor tyrosine kinase): Abl1<tm1Goff>/Abl1<tm1Goff> PMID:20080568; Abl1<tm1Mlg>/Abl1<tm1Mlg> PMID:20080568
- Ackr3 (atypical chemokine receptor 3): Ackr3<tm1Jgo>/Ackr3<tm1Jgo> PMID:18442043
- Braf (B-Raf proto-oncogene, serine/threonine kinase): Braf<tm1Bbd>/Braf<+> PMID:21383153
- Cdkn1b (cyclin dependent kinase inhibitor 1B): Cdkn1b<tm1Ako>/Cdkn1b<tm1Ako> PMID:10417393
- Cxadr (coxsackie virus and adenovirus receptor): Cxadr<tm1.1Mds>/Cxadr<tm1.1Mds> PMID:16543498
- Dusp6 (dual specificity phosphatase 6): Dusp6<tm1Jmol>/Dusp6<tm1Jmol> PMID:18753132
- Hopx (HOP homeobox): Hopx<tm1Eno>/Hopx<tm1Eno> PMID:12297046
- Igf2r (insulin-like growth factor 2 receptor): Igf2r<tm2Arge>/Igf2r<+> PMID:8806828; Igf2r<tm1Arge>/Igf2r<+> PMID:8806828; Igf2r<tm2Arge>/Igf2r<tm2Arge> PMID:8806828; 1 more
- Kras (Kras proto-oncogene, GTPase): Kras<tm4.1Bbd>/Kras<tm4.1Bbd> PMID:25359213
- Tsc2 (TSC complex subunit 2): Tsc2<tm1Tno>/Tsc2<tm1Tno> PMID:10096549
